# polyuridylation-dependent mRNA catabolic process

Organism: Gallus gallus
Source: Gene Ontology annotations
Aspect: biological process
Evidence codes: IBA biological aspect of ancestor; IEA electronic annotation

The chemical reactions and pathways resulting in the breakdown of a messenger RNA (mRNA) molecule, initiated by the enzymatic addition of a sequence of uridylyl residues (polyuridylation) at the 3' end of the target mRNA.

Genes annotated directly (3):
- DIS3L2 (DIS3 like 3'-5' exoribonuclease 2): involved in, IEA
- ZCCHC11 (zinc finger CCHC-type containing 11): involved in, IBA
- ZCCHC6 (zinc finger CCHC-type containing 6): involved in, IBA

Identifier: GO:1990074
Parent terms: is a mRNA catabolic process; is a modification-dependent macromolecule catabolic process; is a mRNA destabilization
